Organism: Homo sapiens
Source: Harmonizome dataset HPO Gene-Disease Associations
Set type: phenotype
Association: gene-phenotype associations by mapping disease genes to disease phenotypes
Measurement: association by data aggregation

Genes (171):
ABCC9, ADA, ADAMTS10, ALPL, AMER1, ANK1, ANKRD11, ARSB, ATP7A, ATR, B3GALT6, BANF1, BMPER, CCDC22, CCDC8, CDC6, CDT1, CHD7, CHRM3, CHRNA1, CHRND, CHRNG, CLCN7, COL10A1, COL11A1,
COL11A2, COL1A1, COL1A2, COL2A1, COMP, CRTAP, CTNS, CUL7, CYP27B1, CYP2R1, DDR2, DHCR24, DHCR7, DLL3, DNM2, DOK7, DYM, DYNC2H1, DYNC2I1, DYNC2I2, EVC, EVC2, EXT1, EXT2, EZH2,
FAM111A, FBN1, FERMT1, FGF10, FGFR2, FGFR3, FLNA, FLNB, FUZ, GABRD, GALNS, GDF3, GDF6, GLB1, GLE1, GLI3, GNPTAB, GNS, GPC3, GPC4, GPX4, HDAC6, HES7, HGSNAT, HNF1B,
HOXD13, HSPG2, IDUA, IFT122, IFT140, IFT172, IFT80, IHH, IKBKG, INPPL1, IRF6, JAG1, KCNAB2, KCNJ8, LBR, LETM1, LFNG, LHX1, LIFR, LMX1B, LRP4, LRP5, MATN3, MBTPS2, MEOX1,
MESP2, MGP, MMP13, NAGLU, NEK1, NELFA, NIPBL, NKX3-2, NOG, NSD2, NSDHL, OBSL1, OCRL, ORC1, ORC4, ORC6, P3H1, PAPSS2, PAX3, PCYT1A, PORCN, PRDM16, PTCH1, PTCH2, PTDSS1,
PTH1R, PTPN11, RAPSN, RBM8A, RECQL4, RMRP, RNU4ATAC, ROR2, RPS19, RUNX2, SALL1, SBDS, SCARF2, SEMA3E, SERPINH1, SETBP1, SF3B4, SGSH, SKI, SLC26A2, SLC34A3, SLC35D1, SMAD4, SNX10, SOST,
SOX2, SOX9, SUFU, TBCE, TBX5, TBX6, TCIRG1, TMCO1, TNFSF11, TRIP11, TRPV4, TTC21B, VANGL1, VDR, WASHC5, WDR19, WDR35, WNT1, WNT3, WNT7A, ZBTB16

Gene set: abnormality of the ribs
An anomaly of the rib. (Human Phenotype Ontology, HP_0000772)
Link: http://compbio.charite.de/hpoweb/showterm?id=HP:0000772
